Pathway: long-chain fatty acid activation
Species: Homo sapiens
Database: Biocyc, Enrichment Map gene sets
Identifier: PWY-5143

Genes (5):
- ACSBG1 (acyl-CoA synthetase bubblegum family member 1)
- ACSBG2 (acyl-CoA synthetase bubblegum family member 2)
- ACSL1 (acyl-CoA synthetase long chain family member 1)
- ACSL3 (acyl-CoA synthetase long chain family member 3)
- SLC27A2 (solute carrier family 27 member 2)
